# GO0000307 cyclin dependent protein kinase holoenzyme complex

Organism: Rattus norvegicus
Source: miEAA, miRWalk GO mature

microRNAs (5):
rno-miR-16-5p, rno-miR-208a-3p, rno-miR-98-5p, rno-miR-322-5p, rno-miR-15a-5p
